# ubiquitin protein ligase binding (GO:0031625)

Organism: Caenorhabditis elegans
Source: WormEnrichr library GO Molecular Function GeneRIF Predicted zscore
Set type: genes predicted for the term from their co-expression with genes already linked to it

Genes (200):
larp-5 prg-1 K12D12.5 nefr-1 R10H10.7 deps-1 gls-1 rrf-3 wago-1 F26F2.7 npp-6 C50E3.5 wrn-1 tbc-2 rtel-1 hrde-1 glp-1 spn-4 sqv-5 T11G6.5 C09D4.4 fnip-2 bltp-2 Y50D7A.8 par-4
znf-236 hmp-2 kin-18 C01F1.6 mex-5 mtm-6 rga-3 nte-1 orc-1 cpg-1 ZK524.4 npp-7 kin-4 ints-2 him-1 C32D5.10 vab-1 egg-3 C50F2.2 crml-1 R119.1 depd-5 F31F6.1 acs-13 npp-10
efa-6 sin-3 ubxn-6 daf-18 fcho-1 gldi-3 duo-3 nfx-1 ints-1 mex-6 tbc-20 smc-6 F55A12.5 chs-1 rev-3 apr-1 cip-2A ima-2 lex-1 psme-4 gon-14 sinh-1 T05H10.1 C50B6.3 usip-1
lin-36 xpf-1 C06A1.4 oops-1 smc-4 sup-17 oma-2 npp-21 T24B8.7 ZK688.5 sep-1 dock-11 rcor-1 H04D03.2 dagl-2 npp-3 hcp-1 puf-11 C27D9.1 ima-1 puf-5 puf-6 Y48G1C.8 meg-1 dgk-4
F26G1.1 cgh-1 zif-1 wdr-5.3 picc-1 gld-3 attf-3 mrp-7 dcaf-1 sumv-1 B0511.12 Y41D4B.4 Y56A3A.16 srgp-1 daf-2 tbc-9 F41H10.3 M106.2 pole-1 F56C9.10 npp-12 par-3 met-2 cpb-3 mex-1
rad-54.L let-711 nmy-2 let-765 trcs-2 wee-1.3 ttc-17 hpo-40 lat-1 mel-28 unc-40 meg-2 gla-3 pgap-1 pold-1 dna-2 mut-7 uba-1 egg-6 R06C7.2 F45F2.10 C10G11.6 ufd-3 nos-1 rskn-1
mask-1 tbcd-1 msh-6 lotr-1 Y59A8B.21 tra-2 usp28 unc-71 mip-2 W06B4.1 aka-1 hum-2 mtm-3 cbd-1 xnd-1 M01B12.4 npp-14 zyg-9 memi-2 ptc-1 ztf-20 F23D12.2 duo-1 mrp-4 clk-2
K09E3.7 zyg-11 inpp-4B Y57A10A.31 gld-4 D1044.6 npp-9 rmh-1 eel-1 F31F6.2 gsox-1 athp-1 samp-1 ptr-2 maco-1 ikke-1 cyld-1 pup-2 rict-1 apc-17 mre-11 gex-3 sel-5 sur-2 rig-4
